Organism: Drosophila melanogaster
Source: FlyEnrichr library GO Biological Process GeneRIF
Set type: genes linked to the term through PubMed papers that mention both

Genes (10):
192347, Fmr1, Itpr, Lk, MCU, N, Orai, Piezo, RyR, TrpA1

Gene set: regulation of calcium-mediated signaling (GO:0050848)
